Disease: Carey-Fineman-Ziter syndrome 2
Species: Mus musculus
Database: Rat Genome Database disease ontology annotations
Description: A Carey-Fineman-Ziter syndrome characterized by motor developmental delay, facial weakness, hypotonia, growth restriction, feeding difficulties, and velopharyngeal insufficiency that has material basis inhomozygous mutation in MYMX gene on chromosome 6p21.
Identifier: DOID:0061116
Synonyms: CFZS2
Parent terms: is a autosomal recessive disease; is a Carey-Fineman-Ziter syndrome
Evidence codes: IAGP association of genotype and phenotype; ISO sequence orthology

Genes annotated directly (1):
- Mymx (myomixer, myoblast fusion factor): IAGP from MouseDO; ISO from OMIM; ISO from ClinVar PMID:25741868
